Relations of Homo sapiens TYRL in curated interaction databases, through Pathway Commons

TYRL interacts with PRKD2 (BioGRID) [PMID 30652415].